medium-chain fatty acid metabolic process
Xenopus tropicalis, Gene Ontology annotations

The chemical reactions and pathways involving a medium-chain fatty acid. A medium-chain fatty acid has an aliphatic tail containing 6 to 12 carbons.

Identifier: GO:0051791
Synonyms: medium chain fatty acid metabolic process; medium chain fatty acid metabolism; medium-chain fatty acid metabolism
Parent terms: is a fatty acid metabolic process
Child terms with annotated genes: medium-chain fatty acid biosynthetic process (4); medium-chain fatty acid catabolic process (4)
Aspect: biological process
Evidence codes: IEA electronic annotation

Genes annotated directly (1):
- acadm (acyl-CoA dehydrogenase medium chain): acts upstream of or within, IEA

Further genes annotated to more specific terms (4):
olah, abhd3, abhd1, abhd2
